# cGMP-dependent protein kinase activity

Organism: Xenopus tropicalis
Source: Gene Ontology annotations
Aspect: molecular function
Evidence codes: IEA electronic annotation

cGMP dependent catalysis of the reaction: ATP + a protein = ADP + a phosphoprotein.

Genes annotated directly (3):
- LOC100498055 (cGMP-dependent protein kinase 2): enables, IEA
- prkg1 (protein kinase cGMP-dependent 1): enables, IEA
- prkg2 (protein kinase cGMP-dependent 2): enables, IEA

Identifier: GO:0004692
Parent terms: is a cyclic nucleotide-dependent protein kinase activity
